Disease: Adult Myelodysplastic Syndrome
Species: Homo sapiens
Database: DisGeNET, all sources
UMLS: C3900098
Class: Neoplastic Process

Score 0.1 to 0.3 (10):
RUNX1, CD34, EPO, FLT3, GATA2, NPM1, NUP98, TP53, SF3B1, TET2

Score below 0.1, mostly text-mined (322):
CDKN2B, ETV6, MECOM, EZH2, FANCB, KMT2A, CSF3R, JAK2, ABL1, CEBPA, CCR7, CSF3, MLF1, NRAS, ASXL1, HOXD13, RPS14, SRSF2, TNF, DNMT3A, GATA1, GFI1, GSTT1, IDH1, IDH2,
ATRX, BCR, CDKN2A, CSF1R, FHIT, HLA-DRB1, HOXA9, IL3, SCT, SPARC, U2AF1, WT1, DICER1, BCOR, DERL1, MIR143, ABAT, BCL2, BMI1, CD6, CD38, CD59, CDKN1C, CSF2, CD55,
DDIT3, NQO1, DNMT1, GOT1, GSTM1, HFE, IL3RA, IRF1, ITGA2B, KIT, KRAS, MEFV, KITLG, MPL, MPO, ABCB1, PIK3CA, PIK3CB, PIK3CD, PIK3CG, PURA, RPS19, SCN4A, STAT3, ZRSR2,
SOCS1, CFLAR, AURKB, BCL2L10, SLU7, MLLT11, ARHGAP26, TBC1D9, SETBP1, IGHV1-12, CRBN, DDX41, POGLUT1, NLRP3, RBM45, CLEC12A, MIR125B1, MIR145, MIR222, H3P10, PARP1, ALK, ANGPT2, APAF1, FASLG,
AR, CCND1, VPS51, CALCA, CALR, CASP5, RUNX1T1, CD14, CD36, CD44, CDH1, CHGB, CREBBP, CRK, MAPK14, CSNK1A1, CTAG1B, CTNNA1, CTNNB1, CYP3A4, DAB2, DAPK1, DDX10, DLX4, ATN1,
EBF1, EGR1, EIF4E, SLC29A1, ERCC2, ERCC6, ETS1, EVPL, FANCD2, FECH, FHL2, FLT1, FOS, GEM, GH1, GLI1, GP9, GPX3, HBA1, HBA2, HIF1A, HLA-A, HLA-DPB1, HMGB1, HRAS,
AGFG2, HSPA9, ID4, IL2, IL2RA, CXCL8, IL10, IRAK1, ISG20, ITGB3, KIR3DL1, STMN1, LIG4, LYL1, MXD1, MDM2, MEIS1, MMP2, MMP9, MNDA, MVD, MYB, MYD88, NCAM1, NF1,
NME4, NOP2, OPRK1, PAFAH1B1, PAK1, PCM1, PCNA, PDE4A, MAPK1, MAPK8, PURB, RAD51, RARA, RARS1, OPN1LW, RIT1, S100A8, S100A9, SEMG1, SIPA1, AURKA, TCF21, TERC, TERT, TFR2,
TGFB1, TGFBR2, THBD, THPO, THY1, TIE1, TOP2A, TP73, TPMT, TWIST1, UBE2N, UROS, WRN, XRCC1, XRCC2, YWHAE, ZBTB17, PRDM2, CXCR4, AIMP2, GPR68, SLC7A5, GFI1B, MAD1L1, PPM1D,
CNTNAP1, TP63, IRS2, TNFSF10, DLK1, TNFRSF10B, TNFRSF10A, PIAS2, MYOM2, RPL23, GRAP2, SPAG6, HDAC9, PDCD6, TRIB1, CIB2, ATG7, MRPL28, COLEC10, AHSA1, SUB1, GLIPR1, PSIP1, CHEK2, ANKRD26,
KDM6B, PLCB1, ANKRD28, ACSL6, SIRT1, BRD4, SUZ12, AMACR, RNF19A, POLDIP2, FBXL5, SLC17A5, FOXP1, HPGDS, TRIB2, HIPK2, SETD2, DROSHA, NXT1, RRM2B, SBDS, SLC25A37, WT1-AS, ZMYND10, GDE1,
TRIM33, ACSL5, NSD3, MARCHF1, ATF7IP, AP5M1, PAG1, PCBP4, SALL4, HAMP, ATG3, BRCC3, ZMAT4, CTC1, CXXC4, ARHGAP24, CHST9, SOX7, MAML2, HAVCR2, G6PC3, TSHZ2, ERFE, CTAG1A, MDS2,
FRYL, COL6A4P1, HOXB-AS3, MIRLET7A3, MIR10A, MIR10B, MIR125A, MIR126, MIR144, MIR146A, MIR150, MIR196B, MIR378A, TIFAB, LEF1-AS1, SFTPA1, RGPD2, TEC, ALL1, COMMD3-BMI1, RN7SL263P, H3P9
